Organism: Homo sapiens
Source: Harmonizome dataset Pathway Commons Protein-Protein Interactions
Set type: interacting protein
Association: protein-protein associations from low-throughput or high-throughput protein-protein interaction data
Measurement: association by data aggregation

Genes (623):
AARS1, ABCD1, ABL2, ACACA, ACLY, ACOT8, ACTG1, ACTG2, ACTN1, ACTN2, ACTN3, ACTN4, ACVR1, ADK, AFG3L2, AGPAT5, AHCY, AHSA1, AIMP1, AIP, AKT1, AKT2, AKT3, ALAD, ALDH18A1,
ALDH1L2, ALDH2, AP1B1, AP2B1, AP3B1, APEH, ARAF, ARHGAP4, ARHGEF2, ARHGEF7, ARRB1, ARRB2, ATAD1, ATAD3A, ATAD3C, ATG7, ATL3, ATP1A1, ATP1A2, ATP1A3, ATP1A4, ATP2A1, ATP2A2, ATP2A3, ATP2B1,
ATP2B2, ATP2B3, ATP2B4, ATP4A, ATP5F1B, ATP6V1A, ATP6V1B2, ATP6V1H, ATXN10, AURKA, AURKB, BABAM2, BAG6, BBC3, BCL10, BCL2, BIRC3, BRAP, BTRC, BUB3, BZW2, C1QBP, CALM1, CAMK2D, CAND1,
CANX, CAP1, CAPN2, CAPZA1, CARD11, CARD9, CARS1, CASP8, CAT, CCT2, CCT3, CCT5, CCT6A, CCT7, CCT8, CDC37, CDC40, CDK1, CDK11A, CDK4, CDKN2A, CFLAR, CHI3L1, CHORDC1, CHUK,
CKAP4, CLGN, CLTC, CNOT10, CNOT11, CNOT3, CNTN2, COLGALT1, COPA, COPB1, COPB2, COPE, COPG1, COPG2, COPS3, COPS4, COPS5, COPS7A, CORO7, CPSF6, CPT1A, CREBBP, CSDE1, CSE1L, CSF2RA,
CSF2RB, CSNK1A1, CSNK2B, CSTF3, CTNNB1, CTPS1, CTPS2, CTTN, CUEDC2, CUL1, CUL3, CUL4A, CUL4B, CXCL10, CYFIP1, CYFIP2, CYLD, CYRIA, CYRIB, DARS1, DCTN2, DDB1, DDOST, DHCR24, DHCR7,
DHX15, DHX9, DLST, DNAJA1, DNAJA2, DNAJB1, DNAJC7, DNAJC9, DNM1, DNM1L, DNM2, DNM3, DOCK8, DOK1, DPP4, DPYSL2, DUSP1, DYNC1I2, DYNC1LI2, ECSIT, EEF1D, EEF1G, EEF2, EFTUD2, EGLN3,
EIF2AK2, EIF2AK3, EIF3B, EIF3D, EIF3F, EIF3H, EIF4A1, EIF4A2, EIF4G1, EIF4G3, ELMO2, ELP1, EPRS1, ERC1, ERGIC3, ERLIN1, ERLIN2, ESYT1, ESYT2, EXOC5, FADD, FAF1, FAF2, FANCA, FAR1,
FAS, FASLG, FASN, FBL, FBXW11, FBXW7, FDFT1, FER, FKBP4, FKBP5, FKBP8, FKBPL, FLNA, FLNC, FOS, FOXO3, GALK1, GARS1, GART, GFPT1, GFPT2, GLMN, GMPS, GNA12, GNA13,
GNAI2, GNAI3, GNAL, GNAO1, GNAS, GNAT3, GRK2, GRK3, H1-1, H1-6, HADHA, HADHB, HARS1, HAT1, HEATR3, HMGB1, HNRNPD, HNRNPH1, HNRNPM, HNRNPR, HNRNPU, HOMER3, HSP90AA1, HSP90AA2P, HSP90AA4P,
HSP90AB1, HSP90AB2P, HSP90AB4P, HSP90B1, HSPA1L, HSPA2, HSPA5, HSPA8, HSPA9, HSPB1, HSPD1, HTT, IARS1, IDH1, IDH2, IFIH1, IKBIP, IKBKE, IKBKG, ILKAP, IMMT, IMPDH2, IPO5, IPO7, IPO8,
IPO9, IQGAP1, IQGAP2, IRAK1, IRAK2, IRAK4, IRF3, IRS1, ITGB2, JUN, KARS1, KCTD12, KEAP1, KHNYN, KHSRP, KIF5A, KIF5B, KIF5C, KLC1, KPNA2, KPNB1, KTN1, LANCL1, LARS1, LCP1,
LMAN2, LPCAT1, LPCAT2, LRPPRC, LRRC8C, LY96, LYZ, M6PR, MALT1, MAP3K1, MAP3K11, MAP3K13, MAP3K14, MAP3K3, MAP3K7, MAPK1, MAPK14, MARK3, MARS1, MAVS, MCC, MCCC2, MCM2, MCM4, MCM6,
MEOX2, MOGS, MSH2, MTA2, MTIF2, MUC1, MYD88, MYH10, MYH9, MYO1E, MYO1F, NAA20, NCAPG, NCKAP1L, NCOA2, NCOA3, NCSTN, NDUFS1, NEDD4L, NEDD8, NEK9, NFKB1, NFKB2, NFKBIA, NFKBIB,
NFKBIE, NFKBIL1, NGF, NGFR, NIBAN1, NLRC5, NLRP2, NLRX1, NOD1, NOD2, NOMO1, NONO, NR2C2, NRDC, NSF, NTRK1, NUCLEOLIN, NUP98, NYNRIN, OGDH, OGDHL, OLA1, OPLAH, OTULINL, PABPC1,
PABPC3, PABPC4, PAICS, PARP1, PCBP1, PCBP2, PDCD2, PDCD6IP, PDHA1, PDHB, PDIA6, PDPK1, PEBP1, PELI1, PFKL, PFKP, PHGDH, PKM, PLAA, PLIN3, PLK1, PLOD1, PLS1, PLS3, POLD1,
POLR1A, POLR1B, POLR1D, POLR1E, POLR1G, POLR2H, POLR2L, PPA2, PPID, PPM1B, PPP1CA, PPP1CB, PPP1CC, PPP1R15A, PPP2CA, PPP2CB, PPP2R2A, PPP2R3C, PPP5C, PPT1, PRDX3, PRKAA2, PRKACA, PRKACB, PRKAG1,
PRKCA, PRKCB, PRKCD, PRKCE, PRKCG, PRKCH, PRKCI, PRKCQ, PRKCZ, PRKDC, PRMT1, PRMT5, PRR4, PSMC3, PSMC4, PSMC5, PSMC6, PSMD1, PSMD11, PSMD12, PSMD13, PSMD14, PSMD2, PSMD3, PSMD6,
PSMD7, PTK2B, PYCARD, PYGL, QARS, RAE1, RAF1, RARS1, RASAL2, RBBP4, RBCK1, REL, RELA, RIGI, RIPK1, RIPK2, RIPK3, RNF135, RNF31, RNH1, RNPEP, ROCK1, RPAP3, RPL22, RPL30,
RPL4, RPL6, RPL8, RPLP0, RPS11, RPS13, RPS3, RPS6KA1, RPS6KA2, RPS6KA3, RRM1, RUSC1, SART3, SASH1, SCAMP3, SCCPDH, SCFD2, SCYL1, SDHA, SEC16A, SEC23B, SEC63, SERPINB8, SERPINH1, SF3A1,
SFXN3, SGK1, SH3BP1, SHARPIN, SKP1, SLC1A2, SLC1A5, SLC25A12, SLC25A13, SLC25A24, SLC3A2, SLC7A5, SMARCB1, SMARCC1, SMYD3, SQOR, SQSTM1, SRC, SRPRA, STAP2, STAT3, STUB1, STXBP2, SUN2, SURF4,
SYNCRIP, SYNE2, TAB1, TAB2, TAB3, TANK, TARS1, TARS2, TBK1, TECR, TFAP2C, TGFBR1, TICAM1, TIMM50, TIRAP, TLR1, TLR2, TLR3, TLR4, TLR6, TMPO, TNF, TNFAIP3, TNFRSF10A, TNFRSF10B,
TNFRSF1A, TNFSF10, TNIK, TNIP2, TNPO1, TNPO2, TOMM34, TP53, TP63, TP73, TPP1, TPX2, TRADD, TRAF1, TRAF2, TRAF3IP2, TRAF6, TRAP1, TRAPPC9, TRIM21, TRIM25, TRIM27, TRIM28, TRIM40, TRIP13,
TRPC4AP, TSC1, TTC4, TTC9C, TUBA1A, TUBA1C, TUBA3C, TUBAL3, TUBB, TUBB1, TUBB2B, TUBB3, TUBB4A, TUBB8, TUFM, UBA1, UBA7, UBB, UBC, UBE2N, UBE2V1, UBE3C, UNC45A, UPF1, UQCRC2,
USP15, USP19, USP4, USP9X, VARS1, VCP, VDAC1, VDAC2, VPS35, WASHC5, WDR77, XPO1, XPO4, XPO7, XPOT, XRCC4, XRCC5, XRCC6, YWHAB, ZBP1, ZC3H12A, ZMPSTE24, ZWILCH

Gene set: IKBKB
inhibitor of kappa light polypeptide gene enhancer in B-cells, kinase beta. The protein encoded by this gene phosphorylates the inhibitor in the inhibitor/NF-kappa-B complex, causing dissociation of the inhibitor and activation of NF-kappa-B. The encoded protein itself is found in a complex of proteins. Several transcript variants, some protein-coding and some not, have been found for this gene. [provided by RefSeq, Sep 2011] (NCBI Entrez Gene Database, 3551)
Link: http://www.ncbi.nlm.nih.gov/gene/3551
